# woc (without children)

Organism: Drosophila melanogaster
Source: TransmiR v3, ChIP-seq

Level 1: binding at a predicted promoter (109):
dme-bantam dme-let-7 dme-mir-10 dme-mir-100 dme-mir-1003 dme-mir-1005 dme-mir-1006 dme-mir-1007 dme-mir-1008 dme-mir-1009 dme-mir-1012 dme-mir-1013 dme-mir-1016 dme-mir-10404 dme-mir-11 dme-mir-11182 dme-mir-125 dme-mir-184 dme-mir-190 dme-mir-193 dme-mir-2279 dme-mir-2282 dme-mir-2283 dme-mir-2492 dme-mir-2493
dme-mir-2495 dme-mir-2496 dme-mir-2498 dme-mir-2500 dme-mir-2535b dme-mir-276a dme-mir-279 dme-mir-281-1 dme-mir-281-2 dme-mir-282 dme-mir-2a-1 dme-mir-2a-2 dme-mir-2b-1 dme-mir-2b-2 dme-mir-306 dme-mir-307a dme-mir-308 dme-mir-310 dme-mir-311 dme-mir-312 dme-mir-313 dme-mir-317 dme-mir-318 dme-mir-33 dme-mir-3641
dme-mir-3644 dme-mir-375 dme-mir-4911 dme-mir-4914 dme-mir-4940 dme-mir-4942 dme-mir-4943 dme-mir-4948 dme-mir-4949 dme-mir-4951 dme-mir-4953 dme-mir-4954 dme-mir-4955 dme-mir-4956 dme-mir-4957 dme-mir-4958 dme-mir-4962 dme-mir-4965 dme-mir-4967 dme-mir-4968 dme-mir-4969 dme-mir-4970 dme-mir-4972 dme-mir-4974 dme-mir-4975
dme-mir-4978 dme-mir-4980 dme-mir-4983 dme-mir-4984 dme-mir-4985 dme-mir-7 dme-mir-79 dme-mir-8 dme-mir-87 dme-mir-92a dme-mir-92b dme-mir-9370 dme-mir-9373 dme-mir-9374 dme-mir-9375 dme-mir-9376 dme-mir-9380 dme-mir-9382 dme-mir-9383 dme-mir-9384 dme-mir-9388 dme-mir-965 dme-mir-966 dme-mir-967 dme-mir-980
dme-mir-991 dme-mir-992 dme-mir-994 dme-mir-995 dme-mir-996 dme-mir-998 dme-mir-999 dme-mir-9b dme-mir-9c
